Organism: Homo sapiens
Source: Probes & Drugs

Targets (15):
- EGFR (epidermal growth factor receptor): biochemical pActivity 5.52
- CDPK1: biochemical pActivity 7.43
- ABL1 (ABL proto-oncogene 1, non-receptor tyrosine kinase): biochemical pActivity 5.39
- EPHB4 (EPH receptor B4): biochemical pActivity 5.46
- PIK3CA (phosphatidylinositol-4,5-bisphosphate 3-kinase catalytic subunit alpha): biochemical pActivity 7.1
- MTOR (mechanistic target of rapamycin kinase): biochemical pActivity 5.51
- PIK3CD (phosphatidylinositol-4,5-bisphosphate 3-kinase catalytic subunit delta): biochemical pActivity 7.32
- PRKDC (protein kinase, DNA-activated, catalytic subunit): biochemical pActivity 6.36
- PIK3CG (phosphatidylinositol-4,5-bisphosphate 3-kinase catalytic subunit gamma): biochemical pActivity 6.7
- PRKG1 (protein kinase cGMP-dependent 1): biochemical pActivity 7.43
- HCK (HCK proto-oncogene, Src family tyrosine kinase): biochemical pActivity 5.96
- PI4KB (phosphatidylinositol 4-kinase beta): biochemical pActivity 5.23
- PIK3CB (phosphatidylinositol-4,5-bisphosphate 3-kinase catalytic subunit beta): biochemical pActivity 6.64
- SRC (SRC proto-oncogene, non-receptor tyrosine kinase): biochemical pActivity 6.28
- KDR (kinase insert domain receptor): biochemical pActivity 4.0

Compound: PD061412
